Gene list: diabetes pparg
Species: Homo sapiens
Database: Enrichr library Enrichr Users Contributed Lists 2020
Set type: gene lists contributed by users
Resource: https://maayanlab.cloud/Enrichr

Genes (12):
E2F3, E2F4, CREB1, RXRA, ZEB1, CREB3L1, NR3C1, ATF1, ZBTB33, XBP1, E2F1, ATF6
